RIGOSERTIB
Homo sapiens, Probes & Drugs

Targets (7):
- CLK3 (CDC like kinase 3): biochemical pActivity 7.4
- FECH (ferrochelatase): biochemical pActivity 5.25
- MET (MET proto-oncogene, receptor tyrosine kinase): biochemical pActivity 6.03
- NQO2 (N-ribosyldihydronicotinamide:quinone dehydrogenase 2): biochemical pActivity 4.82
- PIK3CA (phosphatidylinositol-4,5-bisphosphate 3-kinase catalytic subunit alpha): inhibitor
- PIK3CG (phosphatidylinositol-4,5-bisphosphate 3-kinase catalytic subunit gamma): modulator
- PLK1 (polo like kinase 1): inhibitor, modulator; biochemical pActivity 7.94
